Organism: Sus scrofa
Source: Gene Ontology annotations
Aspect: biological process
Evidence codes: IBA biological aspect of ancestor; IEA electronic annotation; ISS sequence or structural similarity

Genes annotated directly (5):
- ANXA2 (annexin A2): involved in, IBA
- CLEC3B (C-type lectin domain family 3 member B): involved in, ISS
- F12 (coagulation factor XII): involved in, IEA
- MELTF (melanotransferrin): involved in, IEA
- PLGRKT (plasminogen receptor with a C-terminal lysine): involved in, IEA

GO term: positive regulation of plasminogen activation
Any process that increases the rate, frequency or extent of plasminogen activation. Plasminogen activation is the process in which plasminogen is processed to plasmin.
Identifier: GO:0010756
Parent terms: is a regulation of plasminogen activation; is a positive regulation of protein processing
Regulates: positively regulates plasminogen activation
